Platelet degranulation
Homo sapiens, Harmonizome dataset Reactome Pathways 2014

The regulated exocytosis of secretory granules containing preformed mediators such as histamine and serotonin by a platelet. (Gene Ontology, GO_0002576)

Link: http://www.reactome.org/PathwayBrowser/#/R-HSA-114608
Set type: pathway

Genes (79):
A2M, ABCC4, ACTN1, ACTN2, ACTN4, ALB, ALDOA, APOA1, APP, BRPF3, CALM1, CALU, CAP1, CD36, CD63, CD9, CFD, CFL1, CLU, EGF, F13A1, F5, F8, FGA, FGB,
FGG, FLNA, FN1, GAS6, HABP4, HGF, HRG, HSPA5, IGF1, IGF2, ITGA2B, ITGB3, KNG1, LAMP2, LEFTY2, MMRN1, PDGFA, PDGFB, PECAM1, PF4, PFN1, PLEK, PLG, POTEKP, PPBP,
PPIA, PROS1, PSAP, SCG3, SELP, SERPINA1, SERPINE1, SERPINF2, SERPING1, SOD1, SPARC, SRGN, TF, TGFB1, TGFB2, TGFB3, THBS1, TIMP1, TLN1, TMSB4X, TTN, TUBA4A, VCL, VEGFA, VEGFB,
VEGFC, VEGFD, VWF, WDR1
